Organism: Caenorhabditis elegans
Source: WormBase anatomy annotations

Genes expressed here (5):
- egl-18 (Putative transcription factor egl-18): WBPaper00004833
- elt-6 (Transcription factor elt-6): WBPaper00040986; WBPaper00004833
- hcp-3 (Histone H3-like centromeric protein hcp-3): uncertain, WBPaper00005281
- hlh-2 (Helix-loop-helix protein hlh-2): WBPaper00002826
- ten-1 (EGF-like domain-containing protein;Teneurin-1;Tox-GHH domain-containing protein): WBPaper00025239

Genes expressed here: WBPaper00040986 (34):
aptf-4 attf-2 B0310.2 ceh-36 ceh-43 cnd-1 dpl-1 dsl-1 egl-27 F16B12.6 fkh-4 gadr-1 hmg-1.2 irx-1 isw-1 lin-13 lin-26 lsy-27 mep-1 mml-1 nfyb-1 nhr-2 pbrm-1 pes-1 pha-4
sdc-2 sdz-28 sdz-38 sea-1 sma-9 swsn-7 T22C8.3 tlp-1 ZK185.1

Structure: ABprppap
embryonic cell
Identifier: WBbt:0006346
Parent terms: is a embryonic cell
